Organism: Arabidopsis thaliana
Source: Gene Ontology annotations
Aspect: biological process
Evidence codes: IMP mutant phenotype

Genes annotated directly (1):
- WRKY75 (WRKY DNA-binding protein 75): acts upstream of or within, IMP PMID:24676857

GO term: atrichoblast differentiation
The process in which a relatively unspecialized cell acquires the specialized features of an atrichoblast, a root epidermal cell that will not give rise to a root hair.
Identifier: GO:0010055
Parent terms: is a root epidermal cell differentiation
